# 3',5'-cyclic-AMP phosphodiesterase activity

Organism: Drosophila melanogaster
Source: Gene Ontology annotations
Aspect: molecular function
Evidence codes: EXP inferred from experiment; IBA biological aspect of ancestor; IDA direct assay; IEA electronic annotation; ISM sequence model; ISS sequence or structural similarity

Catalysis of the reaction: 3',5'-cyclic AMP + H2O = AMP + H+.

Genes annotated directly (6):
- Pde8 (Phosphodiesterase 8): enables, IEA; ISS; IBA; ISM PMID:15673286
- Pde1c (Phosphodiesterase 1c): enables, IDA PMID:15673286; IEA
- Pde11 (Phosphodiesterase 11): enables, IDA PMID:15673286; IEA; IBA
- Pde9 (Phosphodiesterase 9): enables, IBA
- dnc (dunce): enables, EXP PMID:1660926; IEA; ISS; IBA
- Pde6 (Phosphodiesterase 6): enables, IBA

Identifier: GO:0004115
Synonyms: 3',5' cAMP-specific phosphodiesterase activity; 3',5'-cAMP-specific phosphodiesterase activity; 3',5'-cyclic-AMP-specific phosphodiesterase activity; adenosine 3',5'-cyclophosphate-specific phosphodiesterase activity; cAMP-specific phosphodiesterase activity; cyclic AMP-specific phosphodiesterase activity
Parent terms: is a 3',5'-cyclic-nucleotide phosphodiesterase activity
Child terms with annotated genes: calmodulin-activated dual specificity 3',5'-cyclic-GMP, 3',5'-cyclic-AMP phosphodiesterase activity (1)
